# Tbc1d8b

Organism: Mus musculus
Source: miEAA, miRTarBase mature

microRNAs (11):
mmu-miR-1199-5p, mmu-miR-17-5p, mmu-miR-190a-5p, mmu-miR-218-5p, mmu-miR-328-3p, mmu-miR-331-3p, mmu-miR-486a-5p, mmu-miR-486b-5p, mmu-miR-496a-3p, mmu-miR-5104, mmu-miR-532-3p
